Organism: Homo sapiens
Source: Rat Genome Database disease ontology annotations
Evidence codes: IAGP association of genotype and phenotype

Genes annotated directly (1):
- SRY (sex determining region Y): IAGP from ClinVar; IAGP from OMIM; IAGP from ClinVar PMID:25741868

Disease: 46,XX sex reversal 1
A 46,XX sex reversal that has material basis in translocation of SRY onto the X chromosome.
Identifier: DOID:0111761
Synonyms: 46,XX GONADAL DYSGENESIS, COMPLETE, SRY-POSITIVE; 46,XX SEX REVERSAL, SRY-POSITIVE; SRXX1; SRY-positive XX male
Parent terms: is a X-linked dominant disease; is a 46,XX sex reversal; is a 46 XX gonadal dysgenesis
